Organism: Xenopus laevis
Source: Gene Ontology annotations
Aspect: biological process
Evidence codes: IEA electronic annotation; ISS sequence or structural similarity

Genes annotated directly (3):
- aurkb.L (aurora kinase B L homeolog): acts upstream of or within, ISS
- aurkb.S (aurora kinase B S homeolog): acts upstream of or within, ISS
- cspp1.L (centrosome and spindle pole associated protein 1 L homeolog): acts upstream of or within, IEA

GO term: positive regulation of cytokinesis
Any process that activates or increases the frequency, rate or extent of the division of the cytoplasm of a cell, and its separation into two daughter cells.
Identifier: GO:0032467
Synonyms: up regulation of cytokinesis; up-regulation of cytokinesis; upregulation of cytokinesis
Parent terms: is a regulation of cytokinesis; is a positive regulation of cell division; is a positive regulation of cell cycle process
Regulates: positively regulates cytokinesis
